Aortic arches defect
Homo sapiens, Enrichr library Rare Diseases AutoRIF Gene Lists

Set type: genes associated with a disease
Resource: https://amp.pharm.mssm.edu/geneshot/

Genes (20):
- ALDH1A2 (aldehyde dehydrogenase 1 family member A2)
- BMP2 (bone morphogenetic protein 2)
- BMP4 (bone morphogenetic protein 4)
- CFD (complement factor D)
- DROSHA (drosha ribonuclease III)
- EDN1 (endothelin 1)
- FOXH1 (forkhead box H1)
- GATA3 (GATA binding protein 3)
- HAND1 (heart and neural crest derivatives expressed 1)
- HAND2 (heart and neural crest derivatives expressed 2)
- HOXA1 (homeobox A1)
- HOXB1 (homeobox B1)
- IFT88 (intraflagellar transport 88)
- MAL (mal, T cell differentiation protein (MAL blood group))
- NODAL (nodal growth differentiation factor)
- PAX3 (paired box 3)
- POLE (DNA polymerase epsilon, catalytic subunit)
- SPRY2 (sprouty RTK signaling antagonist 2)
- TBR1 (T-box brain transcription factor 1)
- TBX1 (T-box transcription factor 1)
